# fatty acid elongase activity (GO:0009922)

Organism: Danio rerio
Source: FishEnrichr library GO Molecular Function 2018
Set type: genes annotated to a Gene Ontology molecular function

Genes (12):
elovl4b, elovl7b, elovl7a, elovl6l, elovl1b, elovl5, elovl8a, elovl6, elovl8b, elovl1a, elovl4a, elovl2
